Organism: Candida dubliniensis CD36
Source: Gene Ontology annotations
Aspect: biological process
Evidence codes: IEA electronic annotation

Genes annotated directly (1):
- CD36_86500 (uncharacterized protein): acts upstream of or within, IEA

GO term: base-excision repair, AP site formation
The formation of an AP site, a deoxyribose sugar with a missing base, by DNA glycosylase which recognizes an altered base in DNA and catalyzes its hydrolytic removal. This sugar phosphate is the substrate recognized by the AP endonuclease, which cuts the DNA phosphodiester backbone at the 5' side of the altered site to leave a gap which is subsequently repaired.
Identifier: GO:0006285
Parent terms: is a DNA metabolic process; part of base-excision repair
